Organism: Macaca mulatta
Source: Gene Ontology annotations
Aspect: biological process
Evidence codes: IBA biological aspect of ancestor; IEA electronic annotation

Genes annotated directly (5):
- APOA4 (apolipoprotein A4): involved in, IBA
- APOE (apolipoprotein E): involved in, IBA
- ANGPTL3 (angiopoietin like 3): involved in, IEA
- APOA1 (apolipoprotein A1): involved in, IBA
- APOA5 (apolipoprotein A5): involved in, IBA; IEA

Further genes annotated to more specific terms (29):
A0A5F8AAQ7, ANGPTL4, ANGPTL8, APOC1, APOC4, BLOC1S6, C1QTNF3, CETP, DGAT2, FBN1, FITM2, FUNDC2, GPIHBP1, HNF4A, IL18, LDAH, LIPC, LPL, MED13, NR1H3, NR1H4, OSBPL11, OSBPL8, PLA2G12B, PNPLA2,
PNPLA8, RORA, SCARB1, SIRT1

GO term: acylglycerol homeostasis
Any process involved in the maintenance of an internal steady state of acylglycerol within an organism or cell.
Identifier: GO:0055090
Synonyms: glyceride homeostasis
Parent terms: is a lipid homeostasis
Child terms with annotated genes: triglyceride homeostasis (33)
